# arginine and proline metabolic pathway

Organism: Rattus norvegicus
Source: Rat Genome Database Pathway Ontology annotations
Evidence codes: IEA electronic annotation; ISO sequence orthology

Those metabolic reactions involved in the synthesis, utilization and/or degradation of arginine - an essential amino acid - and proline - an amino acid that can play important roles in protein secondary structure.

Genes annotated directly (3):
- Rars2 (arginyl-tRNA synthetase 2, mitochondrial): ISO from SMPDB
- Slc25a15 (solute carrier family 25 member 15): ISO from SMPDB
- Eprs1 (glutamyl-prolyl-tRNA synthetase 1): ISO from SMPDB

Genes annotated directly: IEA from KEGG (34):
- Aldh9a1 (aldehyde dehydrogenase 9 family, member A1)
- Got2 (glutamic-oxaloacetic transaminase 2)
- Sat2 (spermidine/spermine N1-acetyltransferase family member 2)
- Ckmt2 (creatine kinase, mitochondrial 2)
- Nos2 (nitric oxide synthase 2)
- Acy1 (aminoacylase 1)
- Aoc1 (amine oxidase, copper containing 1)
- Nags (N-acetylglutamate synthase)
- Maoa (monoamine oxidase A)
- Maob (monoamine oxidase B)
- Aldh1b1 (aldehyde dehydrogenase 1 family, member B1)
- Aldh1a1 (aldehyde dehydrogenase 1 family, member A1)
- Pycr3 (pyrroline-5-carboxylate reductase 3)
- P4ha1 (prolyl 4-hydroxylase subunit alpha 1)
- Pycr1 (pyrroline-5-carboxylate reductase 1)
- Aldh7a1 (aldehyde dehydrogenase 7 family, member A1)
- Gls (glutaminase)
- Aldh2 (aldehyde dehydrogenase 2 family member)
- Nos3 (nitric oxide synthase 3)
- Odc1 (ornithine decarboxylase 1)
- Arg2 (arginase 2)
- Agmat (agmatinase)
- Amd1 (adenosylmethionine decarboxylase 1)
- Ckm (creatine kinase, M-type)
- Gls2 (glutaminase 2)
- Srm (spermidine synthase)
- Lap3 (leucine aminopeptidase 3)
- Prodh2 (proline dehydrogenase 2)
- Sat1 (spermidine/spermine N1-acetyl transferase 1)
- Aldh18a1 (aldehyde dehydrogenase 18 family, member A1)
- P4ha2 (prolyl 4-hydroxylase subunit alpha 2)
- Aldh3a2 (aldehyde dehydrogenase 3 family, member A2)
- Aldh1a7 (aldehyde dehydrogenase family 1, subfamily A7)
- Glul (glutamate-ammonia ligase)

Genes annotated directly: IEA from KEGG; ISO from SMPDB (17):
- Ass1 (argininosuccinate synthase 1)
- Gamt (guanidinoacetate N-methyltransferase)
- Cps1 (carbamoyl-phosphate synthase 1)
- Arg1 (arginase 1)
- Prodh1 (proline dehydrogenase 1)
- Nos1 (nitric oxide synthase 1)
- Gatm (glycine amidinotransferase)
- Glud1 (glutamate dehydrogenase 1)
- Aldh4a1 (aldehyde dehydrogenase 4 family, member A1)
- Pycr2 (pyrroline-5-carboxylate reductase 2)
- Asl (argininosuccinate lyase)
- Otc (ornithine transcarbamylase)
- Ckb (creatine kinase B)
- Oat (ornithine aminotransferase)
- Got1 (glutamic-oxaloacetic transaminase 1)
- Dao (D-amino-acid oxidase)
- P4ha3 (prolyl 4-hydroxylase subunit alpha 3)

Identifier: PW:0000050
Parent terms: is a amino acid metabolic pathway (KEGG)
